Organism: Homo sapiens
Source: Gene Ontology annotations
Aspect: biological process
Evidence codes: IDA direct assay

Genes annotated directly (1):
- SLC22A5 (solute carrier family 22 member 5): involved in, IDA PMID:17509700; IDA (occurs in apical plasma membrane; occurs in colon epithelial cell) PMID:20722056; IDA (occurs in plasma membrane) PMID:33334877

Shown not to apply (1):
- SLC22A5 : involved in, IDA PMID:17509700

Further genes annotated to more specific terms (2):
SLC6A14, SLC22A1

GO term: (R)-carnitine transport
The directed movement of a (R)-carnitine into, out of or within a cell, or between cells, by means of some agent such as a transporter or pore.
Identifier: GO:1900749
Synonyms: (3R)-3-hydroxy-4-(trimethylammonio)butanoate transport; L-Carnitine transport
Parent terms: is a carnitine transport
Child terms with annotated genes: (R)-carnitine transmembrane transport (3)
